# TRIM23

Organism: Homo sapiens
Source: miEAA, miRTarBase mature

microRNAs (20):
- hsa-miR-1277-5p
- hsa-miR-132-3p
- hsa-miR-145-3p
- hsa-miR-190a-3p
- hsa-miR-192-5p
- hsa-miR-215-5p
- hsa-miR-27a-3p
- hsa-miR-27b-3p
- hsa-miR-30a-5p
- hsa-miR-30b-5p
- hsa-miR-30c-5p
- hsa-miR-30d-5p
- hsa-miR-30e-5p
- hsa-miR-324-5p
- hsa-miR-33a-5p
- hsa-miR-455-5p
- hsa-miR-5009-3p
- hsa-miR-5011-5p
- hsa-miR-586
- hsa-miR-6083
